Organism: Homo sapiens
Source: ChEA3 tissue library, breast
Content: genes co-expressed with the factor in samples of this tissue

Co-expressed genes (300):
CA5A LRRC57 ZNF793 ZNF154 ZNF383 ZNF556 SLC7A14 ZNF554 NANOG ZNF713 DRAXIN OTOA ZNF674 ZNF506 RP11-169L17.3 SAG ASPA HELB SIGLEC8 OLA1P3 RPS6KA5 HAP1 KLRD1 MORN3 SFTPB
RNF125 CNKSR3 IDO2 C2orf81 LRRC36 ZNF549 RASGRP3 MYOZ3 ZNF283 ZNF844 RP11-308D16.2 CTD-3088G3.8 TMEM236 DDX25 CCDC38 HINFP GALR1 OR7D2 ZKSCAN3 ZNF829 CHST12 CA5B DAPK2 MCF2L2 TLCD2
FAM153B C2orf92 GABPB2 ZNF850 DNAL1 TMEM192 ZNF716 CCDC30 MTO1 CYB5R5 FBXO48 IGHVII-30-43 NPFFR1 ZNF430 CCDC158 GTF2IP7 ZNF665 NKAP C8orf34 AP4S1 MS4A10 NLRP12 ZNF667 RAD51D KIR3DX1
SLC35E3 AC156455.2 CRX ACBD7 DPY19L2P2 CFAP221 PPP5D1P CHST6 BCL2L14 ZNF19 ZNF347 RP11-111M22.2 UNC13C ZFP14 ZNF345 AGBL4 LRRC37A7P ALG11 RP11-58E21.1 ZNF264 ZNF605 TCF23 GPR82 LRRC2 TRMT9B
TOGARAM2 ATCAY ELMOD1 RP11-339B9.1 RP11-307A17.2 ZNF891 TMEM266 VWC2 WTIP KCNA7 OPA3 WDR31 FGF13 RASEF CORIN SMIM31 MED9 ZNF445 DACT3 CSPG4P12 AC012454.4 NIBAN3 PLCXD1 CYP3A5 ZNF726
CNR2 GOLGA8R NMNAT1 ACOT11 SCN3B ARL10 GEMIN6 ZNF70 ZNF774 MTCO1P25 ABHD18 PNLIPRP1 RP11-1016B18.1 ZNF766 AGO3 FAM110D INO80C ABRAXAS1 ZNF570 C5AR2 AL354828.2 SLC26A8 RILPL2 SV2B TCEANC2
SLC24A4 SLC25A34 MOGAT3 DCDC1 HYKK SLC27A5 SLC36A2 SLC16A10 PSPN RP11-2I17.1 PKD1L2 ZNF8 MLIP ZNF396 RP1-296G17.3 PRND AICDA XPNPEP3 RP11-153M7.3 RP11-286N22.8 AP005901.1 C12orf76 AC110926.4 SLC4A5 LAIR1
CROCCP3 DRC8 RP5-1000K24.2 RP11-455G16.1 SPN ZC3H12B CYP17A1 CTCFL TSPAN10 RILPL1 CCL16 TMEM116 NPHP1 SNX29P2 SLFN12L MRLN ZNF765 SLC6A20 ADCY2 ATP1A4 ZNF225 SLC19A4P ZNF670-ZNF695 LRRTM4 FOXL2NB
VSIG1 MIR9-1HG LRMDA ZNF519 GTF2IRD2 KIF6 GVQW1 ORAI2 METTL2B RP11-266I3.1 TMC2 KLHL33 SLC51A SLC15A1 CERS5 OPRD1 BNIP3P28 RP11-74M13.4 SLC14A2 NPAP1 ZBTB25 ZNF490 C4BPB PEAK1 CLNK
MAP3K15 CCDC122 FRRS1L ASB3 CYB5R4 TVP23C SEC14L6 DNAH9 MTRFR RP11-444E17.6 ATP1B4 SLC25A16 SBF2 MPLKIP AGBL1 C4orf36 CTC-281F24.3 CHRNA7 FCRL2 CRYBB2P1 MAS1 KCTD19 CTB-134H23.3 RP11-10O17.1 CTD-2521M24.4
ZNF321P PRDM7 ODAPH CACNB4 ZNF568 GSG1 CCR4 ART4 SSUH2 AC105339.1 MPV17L UNC80 GADL1 AP006285.1 AP006285.2 TMEM212 PATE4 ATP10B IZUMO1 ATP6V0A2 AC008072.1 ZNF385C RP11-15J10.8 LHFPL5 C17orf75
ZNF562 AC005281.1 ATXN3 OR7E94P ZNF599 KCNMB1 ALG14 ZNF429 EYS CCDC125 ZNF483 ABHD1 MYLK3 ZNF826P GPALPP1 CRPPA MRPS17P1 MANSC1 WHAMM MDS2 INPP5B SSBP2 SLC47A1 RP11-568K15.1 TMEM67

Transcription factor: ZNF677 (zinc finger protein 677)
